# S-methylmethionine-homocysteine S-methyltransferase activity

Organism: Canis lupus familiaris
Source: Gene Ontology annotations
Aspect: molecular function
Evidence codes: IBA biological aspect of ancestor; IEA electronic annotation

Catalysis of the reaction: S-methyl-L-methionine + L-homocysteine = 2 L-methionine + H+.

Genes annotated directly (1):
- BHMT2 (betaine--homocysteine S-methyltransferase 2): enables, IBA; IEA

Identifier: GO:0061627
Parent terms: is a S-methyltransferase activity
